# P30-OHK

Organism: Homo sapiens
Source: Harmonizome dataset COSMIC Cell Line Gene CNV Profiles
Set type: cell line
Association: gene-cell line associations by copy number variation of gene across cell lines
Measurement: copy number variation by microarray

A immortal human blood cell line cell that has the characteristics: Human cell line derived from T cell leukemia. TKG0463(Deposited from Tohoku Univ.). (Cell Line Ontology, CLO_0051011)

Low copy number (29):
HLA-H, HLA-J, MIR876, MIR873, IFNK, C9orf72, EQTN, MOB3B, REXO6P, LRRC19, PLAA, TEK, CAAP1, IFT74, LINGO2, LOC100506422, TUSC1, IZUMO3, IFNA22P, HCG4B, IFNA5, ELAVL2, KLHL9, IFNA6, IFNA13,
IFNA2, IFNA8, IFNA1, IFNE
